barrett esophagus
Homo sapiens, Harmonizome dataset GWASdb SNP-Phenotype Associations

Metaplasia of the lower esophagus that is characterized by replacement of squamous epithelium with columnar epithelium, occurs especially as a result of chronic gastroesophageal reflux, and is associated with an increased risk for esophageal carcinoma. (BRENDA Tissue and Enzyme Source Ontology, BTO_0003427)

Link: http://jjwanglab.org/gwasdb/gwasdb2/gwasdb2/go_trait/HP:0100580
Set type: phenotype
Association: gene-phenotype associations by manual GWAS curation
Measurement: genetic association by data aggregation from genome-wide association and other genetic association studies

Genes (17):
- CRTC1 (CREB regulated transcription coactivator 1)
- BARX1 (BARX homeobox 1)
- PTPDC1 (protein tyrosine phosphatase domain containing 1)
- ALDH1A2 (aldehyde dehydrogenase 1 family member A2)
- GRID1 (glutamate ionotropic receptor delta type subunit 1)
- AGBL1 (AGBL carboxypeptidase 1)
- FRMD3 (FERM domain containing 3)
- MFHAS1 (multifunctional ROCO family signaling regulator 1)
- CNMD (chondromodulin)
- KHDRBS2 (KH RNA binding domain containing, signal transduction associated 2)
- EPHB1 (EPH receptor B1)
- OSBPL10 (oxysterol binding protein like 10)
- OTX2-AS1 (OTX2 antisense RNA 1)
- DSG3 (desmoglein 3)
- CAMTA1 (calmodulin binding transcription activator 1)
- HECW1 (HECT, C2 and WW domain containing E3 ubiquitin protein ligase 1)
- MIR99AHG (mir-99a-let-7c cluster host gene)
